GO term: calcitonin gene-related peptide receptor activity
Species: Gallus gallus
Database: Gene Ontology annotations
Description: Combining with a calcitonin gene-related polypeptide (CGRP) to initiate a change in cell activity.
Identifier: GO:0001635
Synonyms: calcitonin gene-related polypeptide receptor activity; CGRP receptor
Parent terms: is a calcitonin family receptor activity
Aspect: molecular function
Evidence codes: IEA electronic annotation

Genes annotated directly (1):
- CALCR (calcitonin receptor): enables, IEA
